# abnormal ureteric bud trunk morphology

Organism: Mus musculus
Source: Mouse Genome Informatics, Mammalian Phenotype annotations of single-gene genotypes

any structural anomaly of the ureteric bud cells that elongate to form a rigid structure (stalk) consisting of polarized epithelial cells without branching; the stalks differentiate into the collecting system of the mature kidney, while the tip cells interact with the adjacent cells of the metanephric mesenchyme, inducing their conversion into nephrons

Genes whose perturbation gives this phenotype (1):
- Spry1 (sprouty RTK signaling antagonist 1): Spry1<tm1.1Jdli>/Spry1<tm1.1Jdli> PMID:15691764

Identifier: MP:0011761
Synonyms: abnormal ureteric bud stalk morphology; abnormal ureteric stalk morphology; abnormal ureteric trunk morphology
Parent terms: is a abnormal ureteric bud morphology
